Organism: Homo sapiens
Source: Alliance of Genome Resources disease annotations
Evidence codes: IAGP association of genotype and phenotype; IEA electronic annotation

Associated genes (2):
- GALC (galactosylceramidase): implicated, IAGP | implicated via orthology, IEA based on Galc (Mmu), galcb (Dre)
- PSAP (prosaposin): implicated via orthology, IEA based on Psap (Mmu) | implicated, IAGP

Disease: Krabbe disease
An autosomal recessive metabolic disorder caused by a deficiency of GALACTOSYLCERAMIDASE leading to intralysosomal accumulation of galactolipids such as GALACTOSYLCERAMIDES and PSYCHOSINE. It is characterized by demyelination associated with large multinucleated globoid cells, predominantly involving the white matter of the central nervous system. The loss of MYELIN disrupts normal conduction of nerve impulses.
Identifier: DOID:10587
Synonyms: beta galactocerebrosidase deficiency; classic globoid cell leukodystrophy; Diffuse Globoid Body Sclerosis; Early Onset Globoid Cell Leukodystrophy; galactocerebrosidase deficiencies; Galactocerebrosidase Deficiency
Parent terms: is a sphingolipidosis; is a Hereditary Central Nervous System Demyelinating Diseases
